# secondary palate development

Organism: Gallus gallus
Source: Gene Ontology annotations
Aspect: biological process
Evidence codes: IEA electronic annotation; ISS sequence or structural similarity

The biological process whose specific outcome is the progression of the secondary palate from an initial condition to its mature state. This process begins with the formation of the structure and ends with the mature structure. The secondary palate is the part of the palate formed from the fusion of the two palatine shelves, extensions of the maxillary prominences.

Genes annotated directly (4):
- CHD7 (chromodomain helicase DNA binding protein 7): involved in, IEA
- TGFB2 (transforming growth factor beta 2): involved in, IEA
- WNT8A (Wnt family member 8A): involved in, IEA
- WNT11 (Wnt family member 11): involved in, ISS; IEA

Further genes annotated to more specific terms (2):
- SOX11 (SRY-box 11)
- FOXE1 (forkhead box E1 (thyroid transcription factor 2))

Identifier: GO:0062009
Parent terms: is a roof of mouth development
Child terms with annotated genes: hard palate development (2)
